GO term: L-arabinitol 2-dehydrogenase activity
Species: Candida albicans SC5314
Database: Gene Ontology annotations
Description: Catalysis of the reaction: L-arabinitol + NAD+ = L-ribulose + H+ + NADH.
Identifier: GO:0047002
Synonyms: L-arabinitol 2-dehydrogenase (ribulose forming) activity
Parent terms: is a oxidoreductase activity, acting on the CH-OH group of donors, NAD or NADP as acceptor
Aspect: molecular function
Evidence codes: IDA direct assay

Genes annotated directly (1):
- ARD (Ardp): enables, IDA PMID:8407803
